spinal muscular atrophy with lower extremity predominant 2A
Mus musculus, Alliance of Genome Resources disease annotations

A spinal muscular atrophy with lower extremity predominance that is characterized by early childhood onset of muscle weakness and atrophy predominantly affecting the proximal and distal muscles of the lower extremity, although some patients may show upper extremity involvement and that has material basis in heterozygous mutation in the BICD2 gene on chromosome 9q22.

Identifier: DOID:0070349
Synonyms: GOWER'S MUSCULAR DYSTROPHY; SMALED2A; spinal muscular atrophy, lower extremity-predominant, 2A, AD; spinal muscular atrophy, lower extremity-predominant, 2A, autosomal dominant; spinal muscular atrophy, lower extremity-predominant, 2A, childhood onset, autosomal dominant; spinal muscular atrophy with lower extremity predominance 2A
Parent terms: is a spinal muscular atrophy with lower extremity predominant
Evidence codes: IEA electronic annotation

Associated genes (2):
- Bicd1 (BICD cargo adaptor 1): implicated via orthology, IEA based on BicD (Dme)
- Bicd2 (BICD cargo adaptor 2): implicated via orthology, IEA based on BICD2 (Hsa), BicD (Dme)
